Organism: Homo sapiens
Source: Enrichr library Virus-Host PPI P-HIPSTer 2020
Set type: human proteins that interact, or are predicted to interact, with a virus or viral protein
Resource: http://phipster.org/

Genes (9):
- ESR1 (estrogen receptor 1)
- RAMP1 (receptor activity modifying protein 1)
- RAMP2 (receptor activity modifying protein 2)
- RAMP3 (receptor activity modifying protein 3)
- SUMO2 (small ubiquitin like modifier 2)
- UBC (ubiquitin C)
- UBD (ubiquitin like modifier D)
- YWHAG (tyrosine 3-monooxygenase/tryptophan 5-monooxygenase activation protein gamma)
- YWHAZ (tyrosine 3-monooxygenase/tryptophan 5-monooxygenase activation protein zeta)

Gene set: Human coronavirus OC43 nsp9 (gene: orf1ab)
